Gene list: protein metabolic process
Species: Homo sapiens
Database: Harmonizome dataset GO Biological Process Annotations 2025
Description: The chemical reactions and pathways involving a specific protein, rather than of proteins in general. Includes protein modification. (Gene Ontology, GO_0019538)
Link: http://amigo.geneontology.org/amigo/term/GO:0019538
Set type: biological process
Association: gene-biological process associations from curated gene annotations
Measurement: association by literature curation

Genes (615):
AASDHPPT, ABCF1, ABL1, ABL2, ACAN, ACD, ACE, ACHE, ADAM11, ADAM12, ADAM15, ADAM17, ADAM18, ADAM2, ADAM20, ADAM21, ADAM22, ADAM23, ADAM28, ADAM29, ADAM30, ADAM32, ADAM33, ADAM7, ADAM8,
ADAMDEC1, ADAMTS1, ADAMTS10, ADAMTS12, ADAMTS13, ADAMTS14, ADAMTS15, ADAMTS16, ADAMTS17, ADAMTS18, ADAMTS19, ADAMTS2, ADAMTS20, ADAMTS3, ADAMTS4, ADAMTS5, ADAMTS6, ADAMTS7, ADAMTS8, ADAMTS9, ADPRH, AFG3L2, AGO2, AHSP, AKT2,
AMBP, ANPEP, APEH, APH1A, APH1B, APOE, APP, ASMT, ATG4A, ATG4B, ATG4C, ATG4D, AURKAIP1, AZU1, B2M, B4GALT7, BACE1, BACE2, BAG2, BMP1, BOLA3, BPNT1, CALR, CAPN1, CAPN10,
CAPN11, CAPN12, CAPN13, CAPN14, CAPN15, CAPN2, CAPN3, CAPN5, CAPN6, CAPN7, CAPN8, CAPN9, CAPNS1, CASP1, CASP3, CASP4, CASP5, CASP6, CASP7, CASP8, CASP9, CCS, CD36, CDC34, CDKL3,
CDKN2A, CDSN, CELA1, CELA2A, CELA2B, CELA3A, CELA3B, CFH, CHAMP1, CHCHD4, CHEK2, CHRM3, CIAO1, CIAO2A, CIAO2B, CISD1, CISD3, CLN5, CLN6, CLN8, CLPP, CLPX, CMA1, CNDP1, CNDP2,
COLEC10, COLEC11, COPS5, CPA1, CPA2, CPA4, CPA5, CPA6, CPB1, CPB2, CPE, CPNE1, CPO, CPQ, CPZ, CSNK1G3, CTRB1, CTRB2, CTRC, CTRL, CTSA, CTSB, CTSC, CTSD, CTSE,
CTSF, CTSG, CTSH, CTSK, CTSL, CTSO, CTSS, CTSZ, CUL7, CYP2S1, CYP2U1, CYP2W1, CYP3A43, CYP4F11, D2HGDH, DAB2IP, DARS1, DENND3, DHPS, DNAJB11, DPP3, DPP4, DPP8, DPP9, DTD1,
DUOXA2, DUSP12, EEF1A1, EEF1A2, EIF4EBP2, EIF4G1, ELANE, EMD, ENDOU, ENPEP, ERAP1, ERAP2, ERMP1, ERN1, ERO1A, ERP44, F9, FAM111A, FARSB, FAU, FBXL2, FBXL6, FBXO11, FBXO2, FBXO22,
FBXO3, FBXO6, FBXW2, FCN1, FCN2, FCN3, FKBP1A, FKBP1B, FOLH1, FURIN, FUS, GAL3ST4, GALNT11, GALNT2, GGCX, GGT1, GGT5, GLMN, GLRX5, GNMT, GSN, GSPT1, GSPT2, GZMA, GZMB,
GZMH, GZMK, GZMM, HABP2, HARS1, HBS1L, HGFAC, HPN, HSPD1, HTRA1, HTRA2, HTRA3, HTRA4, IAPP, ICMT, IDE, IGF2BP3, IKBKB, ISCA1, ISCA2, KCTD11, KLK10, KLK11, KLK12, KLK13,
KLK14, KLK15, KLK4, KLK5, KLK6, KLK8, KLK9, KLKB1, LACTB, LAMP2, LAP3, LCMT1, LCN1, LDLRAP1, LGMN, LIPT1, LMF1, LMF2, LNPEP, LONP1, LOX, LOXL2, LRP8, LRSAM1, LTA4H,
LTO1, LVRN, MAGEA2, MAGEC2, MAGI1, MALT1, MAN2B1, MANBA, MAPT, MBL2, MBTPS1, MBTPS2, MCRS1, MDM2, METAP1, MMEL1, MMP1, MMP12, MMP14, MMP15, MMP16, MMP17, MMP19, MMP2, MMP24,
MMP26, MMP28, MMP3, MMP7, MMP8, MMP9, MMS19, MRPL10, MRPL11, MRPL12, MRPL13, MRPL18, MRPL23, MRPL24, MRPL3, MRPL30, MRPL32, MRPL34, MRPL35, MRPL36, MRPL37, MRPL40, MRPL41, MRPL42, MRPL43,
MRPL51, MRPL52, MRPL55, MRPL9, MRPS11, MRPS14, MRPS15, MRPS16, MRPS17, MRPS18A, MRPS18B, MRPS18C, MRPS21, MRPS33, MRPS34, MRPS5, MRPS6, MRPS7, MRRF, MSRA, MSRB1, MSRB2, MSRB3, MTTP, NAALAD2,
NACA, NAGPA, NAPSA, NAT8, NCSTN, NECAB3, NEDD8, NFU1, NLN, NLRP3, NPC1L1, NPEPL1, NPEPPS, NSG1, NTAQ1, NUMBL, NUP153, OGA, OLR1, PABPC4, PADI4, PAPPA, PAPPA2, PARK7, PARL,
PARP1, PARP4, PCMT1, PCOLCE, PCSK1, PCSK2, PCSK6, PEPD, PGA3, PGA4, PGA5, PGC, PHEX, PHKA2, PIGH, PIKFYVE, PITRM1, PLAT, PLAU, PLG, PLOD2, PM20D2, PPP4R2, PPT1, PRKDC,
PRKN, PRMT6, PROC, PRPH2, PRSS16, PRSS2, PRSS21, PRSS22, PRSS3, PRSS33, PRSS37, PRSS38, PRSS48, PRSS50, PRSS54, PRSS56, PRSS57, PRSS58, PRTN3, PSEN1, PSEN2, PSENEN, PSMB11, PSMB5, PSMC4,
QPCT, RAB12, RABGGTA, RABGGTB, RIPK1, RIPK3, RNF123, RNF5, RNPEP, RNPEPL1, RPL10A, RPL10L, RPL11, RPL12, RPL13A, RPL14, RPL15, RPL17-C18orf32, RPL18, RPL18A, RPL19, RPL21, RPL22, RPL23, RPL23A,
RPL26, RPL27, RPL27A, RPL28, RPL29, RPL3, RPL30, RPL31, RPL32, RPL34, RPL35, RPL35A, RPL36, RPL36A, RPL37, RPL37A, RPL38, RPL39, RPL3L, RPL4, RPL41, RPL5, RPL6, RPL7, RPL7A,
RPL8, RPL9, RPLP0, RPLP1, RPLP2, RPN2, RPS10, RPS11, RPS12, RPS13, RPS14, RPS15, RPS15A, RPS16, RPS17, RPS18, RPS19, RPS2, RPS20, RPS21, RPS23, RPS24, RPS25, RPS26, RPS27,
RPS27A, RPS28, RPS29, RPS3, RPS3A, RPS4X, RPS4Y1, RPS4Y2, RPS5, RPS6, RPS6KB2, RPS7, RPS8, RPS9, RPSA, RRBP1, RSL24D1, SARS1, SEPHS1, SERF1A, SERP1, SIAH1, SIAH2, SLC35A1, SLC6A7,
SNCA, SOS1, SPCS1, SPCS3, SPG7, SPRTN, SQSTM1, SRBD1, ST14, ST3GAL1, ST6GALNAC3, ST6GALNAC6, ST8SIA2, ST8SIA3, ST8SIA4, ST8SIA6, STK38, SVBP, TARDBP, TASP1, TBL1X, TESC, TGM1, TGM3, TGM5,
THBD, THOP1, TINAGL1, TMCC2, TMEM260, TMPRSS11D, TMPRSS11E, TMPRSS2, TMPRSS3, TMPRSS4, TMPRSS5, TMPRSS7, TNIP1, TPSAB1, TPSB2, TPSD1, TPSG1, TRABD2A, TRABD2B, TRHDE, TRIM24, TSPAN14, TSPAN15, TSPAN33, TSPAN5,
TYSND1, UBA3, UBA52, UBA7, UBAC1, UBD, UBE2D2, UBE2D3, UBE2I, UBE2L3, UBE2L6, UBE2M, UBE2S, UBE2Z, UBE3A, UBL4A, UBL5, UCHL1, UCHL3, UFSP1, UFSP2, USP25, USP6, USP9X, UTP25,
VASH1, VASH2, VHL, WARS1, WFDC2, WWP2, XPNPEP1, XPNPEP3, YAE1, YARS2, YES1, ZAR1, ZAR1L, ZMPSTE24, ZNG1E
